Factor: GATA1 (GATA binding protein 1) (part 5 of 7)
Species: Homo sapiens
Database: GTRD 20.06
Method: at least one ChIP-seq meta-cluster of the factor in the promoter, -1000 to +100 bp from the transcription start site

Bound genes, continued:
OR1J1 MIDEAS-AS1 FO704657.1 ENSG00000239926 STXBP5 ENSG00000270316 ENSG00000225928 RAB7A MAPK9-DT OSMR ATRN ENSG00000282996 RNA5SP144 BIRC2 AL358472.4 NIFKP7 MYBBP1A CUL4B CRYL1 FAM53B-AS1 MIR4795 ORC2 ENSG00000255292 FAM120A WDR6
ARHGAP29-AS1 RBBP5 CYP3A7-CYP3A51P AL033379.1 ENSG00000237499 WDR31 AC064836.3 C11orf65 ENSG00000248161 IDH1 PHOSPHO2 SELENOOLP CYB5R5 TFAM HSD17B6 ENSG00000268750 HARS2 RNF168 TMPOP2 MAP2K1 ENSG00000267322 PUS7 CD27 CMC2 MOB1A
XKR9 PRPF38B MCTP1 ENSG00000250900 FAM13A BRK1 RPL13AP21 AL080276.2 PRSS2 AC008825.1 LINC00869 ABCB8 RNA5SP501 HS3ST3B1 AP005432.1 SNORA20 STOML2 CACNA2D2 FNDC1 NBPF12 BHMT TRGV8 SNORA81 ENSG00000228953 EIF3D
RPL23AP77 GK ENSG00000280367 ENSG00000282988 CDCA7 ENSG00000278922 ASPHD1 AC007950.2 MIR6810 HDAC3 AC012574.1 PRKAB1 NOS3 KCTD5 PRRG4 LYSMD2 AC132872.1 AXIN1 BID ENSG00000279665 GNAT1 CALB2 TTLL9 PNRC2 ITLN1
SEPTIN7P2 ROCK2 ENSG00000258964 MPLKIP ATP8A2 PXMP2 NQO1-AS1 ABCA8 IL21 COLGALT1 LINC01933 AL158207.2 ARHGAP22 ENSG00000227509 GGPS1 FBXO34 TADA2B DAGLA MAN1B1-DT NECTIN3 MAP3K12 PTGR3 MIR4308 UBQLN2 PLPP4
C16orf95-DT SNIP1 MTG1 CCDC62 C6orf47 BECN2 ENSG00000267334 POGZ LOC101930028 ENSG00000267533 AC015795.1 MIAT ZNF181 F2 IFT74 TMA7 RNA5SP472 ENSG00000231150 RN7SL395P IFI44 FHL1P1 RBMX RABIF RPL13AP19 ZNF75D
IKBIP AC103702.1 PANK1-AS1 CTBP2 RGPD8 B4GALNT1 PCED1B PDGFA-DT AKAP17A RPL29 LARP4 LINC02893 ADCY4 CACNA1D RALGAPB IGLV1-47 RN7SKP43 FXNP2 CYB561 GHR AC106744.1 CRYGEP SACK1F LINC02279 CBLL1
ZKSCAN1 CYP4F12 PANK3P1 GYPC AMD1 ATOH8 ZNF691-DT CLCF1 TSPYL1 UNC45A MRPL55 TMEM116 AP001476.1 CSAD MAPK6 ITGA9 MCFD2 LOC124904642 SPATS2 APOL3 HLTF AL451064.1 ST8SIA6 TESPA1 ENSG00000213871
ELFN1-AS1 RPL6 ARRDC1-AS1 TUBB WDFY2 H2AZ2 SYNPR MATN2 LOC105370906 NFYB PTGES2-DT RYR3 AC035139.1 EPHB6 ENSG00000281446 LINC02482 TJP3 NACC2 ENSG00000204685 AC005332.1 OCEL1 ISX-AS1 PPP4R4 ENSG00000270627 DCP1B
ENSG00000260774 ERICH6-AS1 ZNF527 MTCH2P2 METTL8 ENSG00000226819 REXO5 SPATA33 AC104984.2 PDIA4 ARHGEF38 AC090739.1 LOC124904039 RHEBL1 HES2 AVL9 STIM1 LINC03103 UBR5 ARHGEF11 ENSG00000280603 VPS72 AC073964.1 CAPN1-AS1 SHMT2
ADAP1 LOC105370460 ENSG00000199730 RN7SL824P ZSCAN18 NMUR1 AC008758.2 PGBD2 GJB7 BRD7 AC069213.1 MRGBP BCL6 FAM120B FDX1 CC2D1A Z98949.3 SORD ENSG00000271474 SLC12A8 PTH1R ENSG00000258777 ENSG00000263829 NR2C2AP TMEM204
B3GALNT1 ZNF343 ENSG00000274798 ENSG00000279590 OGDHL ENPP2 ERCC1 COBL DENND6A-DT CRISPLD2 MCM9 CD200R1L CEACAM19 KCNA7 APOOL ENSG00000241721 KDM5D SREK1IP1P2 NARS1 H2AC15 FBXW2 POLR3C TMPO-AS1 PDE4D SLC13A5
TRPC1 RICTOR TP53INP1 NEXN BLOC1S2 ENSG00000226604 LINC02139 H2AC2P C5orf58 FBLN2 ENSG00000282993 AC007285.2 AQP7 CAVIN3 LTBP2 TNS4 EFCAB10 TRA2A ENSG00000259498 LOHAN2 NAGPA-AS1 USH2A ENSG00000230337 SLC38A4-AS1 KCNMB3
LCORL LONP2 GTF2E2 OAZ2 SNORD72 SPOPL AL160004.1 ENSG00000249773 CEBPD ZNF598 RLIM PPP1CC UBFD1 VLDLR-AS1 MGAT2 PCGF6 MINDY3 MIPEPP3 GRAMD2B NUBP1 TIMM23B-AGAP6 RAD51D CFAP95 ENSG00000235084 DNAJC25-GNG10
TMEM47 ENSG00000241991 AC015712.1 TSC22D2 ANKRD29 ARMCX5 BAG1 KIF26A FXYD5 INO80E BMI1 ENSG00000235748 PTPN9 UHRF2 GLI3 RNU6-40P TP73-AS2 IMPACT SDAD1P1 GPHA2 ENSG00000278943 ENSG00000267618 USP53 CLASRP MPC1
GDA ENSG00000254699 ENSG00000170919 SDCBP SNPH IGHV3-50 LOC124904478 LOC124900198 MIS18A AL512598.1 ENSG00000244627 RPAP1 TFIP11-DT VTI1B CELF1 IFT140 MIR1915HG LOC100652967 ZMAT1 GINS2 NKAPD1 VPS13A HSD17B8 GUSBP11 APBA1
MAP2K7 PGGT1B CKAP2-DT ENSG00000280188 NSMCE4A MRPL36 COX7A2 AC092279.1 RNF220 KNTC1 ENSG00000225039 KRCC1 PPWD1 LINC02757 AL136131.2 PAPSS1 DBF4 TWSG1 AC074135.1 CHMP7 ASNSD1 ABTB3 ENSG00000253997 AC092112.1 RPGR
DRD2 BCS1L ENSG00000105889 ENSG00000271741 MAPT-IT1 ENSG00000224888 SUGT1P3 SUGP2 SLC25A27 MRPS35 GNA14-AS1 UTP25 ENSG00000223575 NUCB2 CT75 PRODHLP ENSG00000250496 PTPDC1 ENSG00000214106 ING3 ZNF789 ZSCAN2 APTR TEX50 AL355810.1
ITPKC WDR5B-DT NDEL1 PRPSAP2 AC007938.2 EI24P6 ENSG00000214189 ENSG00000249986 RER1 NFASC ZBED4 MIR3188 CREB3L1 AC037441.2 GNG11 USP48 UTP11 MAPKAP1 MCAT IL23A ODR4 PSCA CCDC88B DGCR6L SBNO1
BMAL2 ENSG00000252408 RPS2 ENSG00000253338 PLEKHG2 GLRX3 MON1A COL16A1 GTF2IRD1P1 CCDC134 TIMM10B ENSG00000231304 OSER1 TSPAN9 ENSG00000258311 VWA8 LGALS4 GSEC PARD3B UBIAD1 CHTF18 HDIP1 AC092140.2 MEMO1 DENND1A
ZNF345 PSKH2 PIK3CG PPP1R27 AKR1B1 MBLAC2 RIC8A MRNIP-DT RPUSD3 SRSF5 ELOVL1 STK26 LRRC71 HOXC-AS2 ANKS6 PTPMT1 WIZ LOC101928053 ENSG00000250767 SVIL-AS1 NDUFAF3 PDE8A RPL23AP7 AC093620.1 IMPG1
SYCN DIABLO RPAP3 TEX261 SKIC3 TSPO2 ENSG00000280160 C12orf60 FPR3 AC018521.6 ENSG00000255073 ENSG00000272679 TMEM120B ENSG00000268163 ENSG00000261202 LOC105373888 CHFR DDIT4-AS1 TNNI3 ENSG00000269038 PGAM1P5 ENSG00000245552 LOC100421336 TMEM209 ACACB
LINC01929 GPNMB ESPN CSNK2A2 DBNDD1 ALG1L3P LINC00173 DEUP1 CD37 MTCL1 FAM20C SYNRG NECTIN2 ZNF70 MRRF QSER1 GABPB2 RNU6-629P LINC00856 SLC25A17 ZBTB3 MTCO3P23 NMB FMNL2 ENSG00000255254
ABRAXAS1 ERI2 POLR2J2-UPK3BL1 JOSD2 ZBTB26 AC104151.1 CCDC74B RAP2B SLA OASL2P NANOGNB MIER2 ENSG00000244879 RPL13P5 NFYC ANKRD24 SLC35E3 PRAMEF2 MAF POLR1H ACOX2 RPE SLC10A1 AC074050.2 TEP1
EEA1 PIGK PIK3R5-DT IFTAP MCRIP2 DCP1A PXN KIF20A PIMREG MBD4 SEPTIN2 ENSG00000235280 POLDIP3 OGN MALRD1-AS1 C1orf74 PWP1 RPL31P28 YPEL2 CD70 MIR5698 TMC5 PET100 ENSG00000258271 ENSG00000279648
HDX TMEM260 SCAT2 WNT11 CASS4 HAPSTR1 CDYL2 AC022150.1 LINC01703 TPGS1 EPHX2 LINC02323 GNL1 SLC17A3 UBE4A TRDV1 FRMD5 SLC25A24 Z93930.2 NUFIP2 AK2 ENSG00000267188 ENTPD5 SMURF1 ZNF721
AP001363.2 PRX DNAH12 PUM2 MYRIP CPEB2 ERN1 CRY2 WDR5 FCHO1 LRCH1 ENSG00000156273 TRBV7-3 ENSG00000283245 ENSG00000241990 TFDP2 RNF122 ENSG00000264443 AC008738.1 PLCL2 ENSG00000283201 SFTPC CACFD1 TIMM8A NMT2
SPHK1 AL135960.1 CCDC138 AP003419.3 ZNF497 RN7SKP281 SLC25A3P1 AC010336.3 NEURL4 CUTC ZNRF2 ENSG00000237643 PPM1K-DT OR1E2 ENSG00000261431 TFAP2B HEY2-AS1 TGFBR3 ENSG00000269242 EGFLAM RACK1 TXN2 ENSG00000259380 ZDHHC1 NBR1
C17orf67 CEP131 INIP CLIP2 ACAP2 RPL19 UTRN LAMTOR3 IFT43 ENSG00000276784 PDGFC RNU6ATAC ENSG00000255439 MRPL9 NDUFA3 MTND6P4 B3GLCT SSH2 AP3B2 ENSG00000279075 SLC71A2 DZANK1 SDHA HSDL1 LINC01572
ENSG00000253917 DNM3 ZNF540 ENSG00000226074 RAB4A-AS1 KIF11 TMEM138 AC009229.1 AL512306.3 ENSG00000248491 AC114776.1 C19orf67 ENSG00000277830 AP003680.1 AP3M1 ZSWIM3 PRKCZ-DT CNNM3 LINC02518 IFIT1B NDUFB6 AL121652.1 AP001922.6 AGAP1 ENSG00000279679
RRP7A GTF3A C10orf95-AS1 SRRD ENSG00000273885 ENSG00000267396 OFD1 DRC1 DRAP1 MIR889 ATP1B3 DNAJC16 LRRC59 GTF3C4 AC010487.3 LINC02803 AC138393.3 AC026770.1 LDHA RAPGEF6 NCKIPSD ENSG00000219302 ITGB1 REC8 PIF1
IGHV3-48 PAN2 RNU6-1276P THBS4 DHX57 ALG9 PRRC2A MIR4703 ERAS MIR4314 NFKBIZ XRN2 MRPS11 NME1 DSEL-AS1 ANKRD16 EFEMP2 MIR550A3 BLM ENSG00000243349 AC007250.1 SNU13 DCTN1-AS1 ENPP1 ERBB4
DMTF1 NHERF2 ALG10B ZNF778-DT ENSG00000275589 ERLIN2 ANKRD9 COPZ1 TUBAP10 LINC01336 ENSG00000247199 CIC AC048341.2 VHL RACGAP1 ADGRG7 MIR4466 IGLL1 MED4 ENSG00000228146 ZFP69 ENSG00000223506 MEIS1 SMAD5 CENPW
ENSG00000224834 ROMO1 RANBP2 CRISP1 TPCN1 PCTP SART1 RHOV ZKSCAN2-DT ROPN1L NCK1 E4F1 RPS3AP7 EPN1 WNT10A RRP1 CEP162 SHE AC005304.1 ENSG00000256073 RNA5SP373 MLIP-IT1 ENSG00000235285 POLR2M INTS8
TRAF2 CERS6-AS1 EML5 IGHD DOCK7-DT TRAPPC10 ZNF747 KDM4D AC104233.1 ENSG00000251061 TBX4 TBX1 L3MBTL1 RNF126 EGLN2 ENSG00000205464 RBM38 ENSG00000280247 ENSG00000277502 LINC00523 ENSG00000231655 ENSG00000254791 SPECC1-DT OR6J1 ZNF80
KBTBD13 KLHL3 NOB1 TOPBP1 TMEM14B ENSG00000227243 ENSG00000227245 WDR62 EDDM3A OR10V1 MACO1 AP000936.1 ENSG00000254678 FRRS1 LINC01686 ZKSCAN5 TCHP CARHSP1 UFM1 USP44 AC009522.1 WASF1 GRP HCFC1-AS1 PIERCE2
TAF1 STX11 CABP1 CDT1 FGD5-AS1 ENSG00000266950 NIF3L1 TNFSF12-TNFSF13 GALNT12 ATP2A2 CSNK1G2 ADCK1 NEK3 LINC01750 ACVR2A GAREM2 LRRC37A11P RNU6-1326P BMX DNPH1 PALM3 STARD5 COL4A5 ADGRF5P1 SMAD3
RMRP HPSE2 SHLD1 KRT80 AC092916.1 ECD ENSG00000236445 CCDC196 RPL34 ESR2 UCP2 IMPDH1 SLC41A2 HLA-DPA1 RNU6-1214P KLKP1 NXT1 EED AC243829.2 COQ10B MRO TAF1D PSMD4 CTNNA1-AS1 MIR7849
SUMO2 H1-10 GALK2 ENSG00000258017 DOK6 SNORA7A CALM1 DNAJC5G PRSS21 AL391262.1 AC008083.4 USP6NL-AS1 TRBV7-1 AL034546.1 PRDM16 ENSG00000268744 TSFM RPL17P46 DOK1 AC068389.3 ADSL AANAT RN7SKP15 TGFB2 PIK3CA-DT
PKM UBXN2A FHDC1 AL158071.5 THAP10 PIWIL4 SLC39A4 ENSG00000250256 H4C13 SAP130 RNA5SP457 AL122034.1 MRPL57 H3C5P TREX1 LPIN3 TXNRD2 NAALADL1 PALS1 SAFB2 ODAD4 SH3BGRL2 SNORD42B INTS9 PITX3
NXT2 ZC3H6 ENSG00000151611 AL023806.2 C2 LINC00574 FBLN5 COQ9 SLC2A13 ZGPAT KHDC4 KMT2E ZCCHC10 WDR86-AS1 BAG4 MAML2 DET1 RP1L1 ZNF629 ENSG00000258072 RN7SKP109 ACER3 APP-DT RAD51C TDRD7
ADGRA2 RNU1-22P GOT1 CCDC149 IP6K1 TNNT2 ZNF366 ENSG00000267059 DLG2 SLC2A9 ENSG00000279491 HEY2 PABIR1 SF3A2 GPRC5C LINC02579 ABCB1 AC084018.1 LGR6 MAP7D2 ABHD14A-ACY1 CAMK1 ZNF649-AS1 TLCD3A ZNF107
WARS1 CKMT2-AS1 ENSG00000227814 ENSG00000264040 TTC23L LOC105370645 CEBPB-AS1 AC005944.1 FAM8A1 MIER3 ENSG00000248903 ALG1L9P GPATCH2L AL449266.1 WDTC1 TMEM59 PITRM1 PTENP1-AS RN7SL443P FAM234B LOC100289230 RAD18 RABL3 TMED4 FBXL13
HOOK2 SPATA7 LNPEP IGF1R CRKL ZNF664 ENSG00000256206 HDAC11-AS1 EFCAB14 RAG1 AC026726.1 SOCS2 ENSG00000223559 SUPT5H TRIM58 KLLN ENSG00000181741 AC010680.1 HMGB2 CCNYL1 GATAD2A MEF2C-AS2 CELP AL121768.1 RSU1
HIF1AN NFE4 RN7SL717P SMIM10L2B DMC1 HMGCS1 SNORA3B DCAF10 SCYL2P1 ENSG00000251296 AC246785.3 PCYT2 PCMTD1 AL035420.3 ENSG00000238061 DSP-AS1 CYP2S1 LMNTD1 MYH7B FANCE MLC1 H2AC8 CSRNP3 A2MP1 SUGT1P4-STRA6LP-CCDC180
DEDD2 CTTNBP2NL LOC102723701 INO80B-WBP1 ZSCAN25 TMEM219 GM2A ILF3-DT MRPL11 RPL31P55 ZNF382 SYCP1 FER SAV1 FSD1 TBC1D1 ENSG00000218018 UMAD1 ENSG00000270593 ENSG00000279396 MIR4259 ARF1 ENSG00000226465 CCDC42 TNFRSF10B-AS1
LOC107984948 MID1IP1 GALNT5 RP2 CDC5L SEC14L1 ENSG00000261092 PDE4DIPP6 AC005342.2 CD58 GTF2IRD2 ENSG00000238132 POLA2 GRIP1 ADAMTS14 SNORD87 ENSG00000272921 SUSD3 ENSG00000232624 STYX PSAP RCN2 HDAC10 PCNX1 ATAD1
AC009163.7 ABTB2 CC2D2B REPS1 AL020996.3 C11orf21 KCNRG LIPA STRN4 ARL8A MIR6846 LOC102724768 FAM153CP FASTKD5 CBX3 SH3BGRL3 ASB15-AS1 NRIP1 CCDC152 SPIRE1 TRIM39-RPP21 MIR1289-1 YKT6 ZCCHC17 ENSG00000230990
RNA5SP272 BNIP1 AURKAIP1 ARMC3 ZSWIM5P1 AZIN1 ITIH4 GTF2A1 SMR3B DENR PET117 RPL13 OGA CFL1 PNN GPR160 RPL13P12 SPG21 RECQL5 NCOA1 PDCD2 LDAH ELOC DLX4 ZBTB11
LINC01671 SNRPA1 CD55 MAJIN POFUT3 UTP18 RPL10P5 C5orf24 AC068790.3 PPRC1 ENSG00000225842 WNT1 LOC107986822 ENSG00000236790 SLC17A6 STARD4 YTHDF1 AC022367.1 DDX54 ZNF606-AS1 TESK2 RNU6-313P METTL9 KHDC1 SPN
THOC7 MIATNB CALM3 HNRNPUL2 ZMIZ1 SIAE SLC30A1 ATP6V0D1-DT ECSIT CD59 LAMB1 MIR4252 TMEM245 URGCP OR10J9P ENSG00000270136 OSER1-DT ZNF200 NME1-NME2 ARPC1B CCDC180 ENSG00000228393 PSMC1 ENSG00000178734 RANGRF
MAP3K7 NPEPPSP1 ENSG00000243802 WAS LINC01607 TACC1 DMPK ATG101 RNF24 MALT1 ELOVL2-AS1 SIL1 LRCH3 ZNF783 SLC38A2-AS1 AL590666.3 CD226 TMEM38A CRYM SLC39A9 RNU6-348P AC087292.1 CDC42EP2 ANKRD55 CDKN2B-AS1
MATCAP1 CEACAM18 CC2D1B BNIP3P40 RNFT2 ABHD18 FAM117A BLMH CDRT15P3 DCTPP1 GPAA1 SCUBE2 H3C7 PRR3 RN7SKP1 AC000123.1 SCLT1 SPACA5 RASA4 CTAG2 AL022724.2 IFT70A POLD4 SLC25A19 RNU6ATAC3P
AC079949.1 LOC107984010 MIR5189 AC117394.2 CETN2 STRN3 RNU6-507P COQ8A ENSG00000281010 RUVBL1 RAP2CP1 DPEP1 GPHN AC025262.1 LINC02693 SULT6B1 PLK3 TRIM22 RTN4RL2 REPS2 MIR550A1 RUFY3 TTC29 SEPTIN7P13 NKD1
SLC22A15 HOXA13 BMS1 CT55 CD53 CDC45 ENSG00000248235 LOC105370532 CEPT1 ENSG00000250362 AC051619.8 RN7SL162P TMEM178A ASB2 PSMA1 AL512625.2 PADI2 SHQ1 SIK3 RNU6-696P AC068205.2 ENSG00000261349 CABP5 MAPDA AC097358.2
RN7SKP118 IFT70B WWP2 FTCDNL1 AK9 ZNF669 ACBD4 LINC00652 LOC107985122 ENSG00000270859 MAGOHB AL645941.1 AGL MIR4727 KIAA0753 AC009812.1 CSPG5 AP2M1 SPRY4 LINC02642 SLC39A12 RPS29P26 ENSG00000279237 ADAMTSL1 SRGAP3-AS3
MIR193BHG IRAG2 MTFMT ENSG00000214869 ENSG00000268582 RNF181 ADAT1 PIGT EPS8L2 SOCS7 GSTA2 DNAH8 RN7SKP177 ENSG00000279407 ZBED8 ENSG00000253633 BCAR1 CABLES1 RN7SL242P FCRLA GPN1 POLR3B ZNF813 CCL17 ZNF589
ENSG00000259404 MIR4635 HINT3 AC243960.1 SNORA52 AP003119.3 AC009148.1 RANGAP1 ZBTB22 RPS17P1 ENSG00000261304 PHLDA1 VMP1 ZDHHC12 LPGAT1-AS1 ENSG00000232098 RN7SL571P PSMB5 ASIC2 MRPS14 FAM221B DPP10 YBX1 PROSER3 AC080013.5
LEMD3 GML UNC50 AP2A1 SNRNP25 MYH9-DT AC015802.4 KIF5A TXNIP AC127024.4 ENSG00000279827 PBDC1 NKIRAS2 NR2F6 POR DOCK10 JAKMIP1-DT USP2 DHCR24 PDE6H WHR1 NARF-AS2 CCM2 AQP5 AL139035.1
HDC ATG3 SLC35E4 CCDC110 MIR1538 OSBPL6 CD4 ENSG00000277041 CITED4 ANKRD36B ZNF799 ARHGEF19-AS1 DCAF1 AC020922.4 PIBF1 PKHD1 SVOPL RNA5SP471 SMG6 CCDC169 AC012055.1 JTB-DT ENSG00000238166 CIAO1 ADAM23
DYNC2H1 NR4A2 AC092839.2 SNORD14B DRC4 REEP6 ARHGEF6 ZNF18 DUSP11 AFF4 ENSG00000253823 PRR5 AC074212.1 ENSG00000259363 NSFL1C LOC115308161 PHEX-AS1 UBL5 PCMT1 NAALADL2 TMCO4 ENSG00000254483 ENSG00000245112 SMAD4 ANKRD52
ZNF687 ENSG00000201583 CLNK PSIP1 LYPLAL1-DT NOP14 TSEN34 EXT2 HNRNPD MC2R ENSG00000248408 MRPS25 ITIH2 FOXP2 AC024651.2 ENSG00000239881 WEE1 CHMP2B NFS1 MIR4539 AC001226.1 GDF6 GNPAT PHC1 NECAB3
RABL2B TNFRSF10A-DT HPSE ENSG00000149443 RNU5A-2P SPATA6 LINC02105 ENSG00000214772 ENSG00000256103 COX15 MARK2P19 ZMYND8 FSTL1 BMP2K-DT NFKB1 LOC124901827 ENSG00000279565 TSNAX INO80D AL139099.4 SAT1 ENSG00000272162 KRTAP6-2 OR6M1 SAP30-DT
ARHGAP40 STX12 ALDH3A2 PRKACA ENSG00000246250 GFRA2 LOC100996437 PLEKHG5 RBPJ SPESP1 CHN1 AL590705.1 RNU6-323P KCTD18 SUCLA2 TMEM94 SNORD30 ENSG00000259317 RAB3GAP2 SLC25A22 RHOT1 LYRM2 ACTN1 TMEM130 LRRC37A6P
MIR4733HG HSPA8P15 PSMF1 SPATA41 ENSG00000228956 SORBS2 H2AC25 REEP3 ANKRD26 SCUBE1 AC136475.2 LMNB1 MAN2A1 GRHL2 MAP4K1-AS1 PYCR1 PDIA5 MTND5P42 CRIP3 MIR4787 ZNF471 ADAM8 UQCRC2 SNRPF-DT AC127496.5
SLC38A5 BAG6 ENSG00000253477 MIR4667 FCGR2A ENSG00000248231 HK1 PRRT2 MIR2117HG PRR19 ZNF787 MIR361 ENSG00000263809 ECPAS GASK1B-AS1 AP1S1 MEPCE GYS1 PAGE3 LOC102723324 AC104435.2 RBBP6 EP300 ENSG00000223457 ENSG00000203321
POLR2C PECAM1 ZNF230-DT LINC00945 ENSG00000227398 ZBTB49 HESX1 MAF1 FRMD8 ENSG00000234927 FAM161B ZNF506 ENSG00000223624 ARL8B AC017083.1 MND1 SNHG25 ENSG00000199927 STIMATE ENSG00000225448 TMC2 ENSG00000283663 CAAP1 ENSG00000184068 CCDC144NL
AC106739.1 MTATP8P2 ZNF821 B3GAT3 NDUFAF4 LHX6 XPA CTDNEP1 DYNLT5 POMK ZNF30 ZNF684 SLC10A4 AC018653.3 ABHD5 ENSG00000273623 ENSG00000267518 RNU6-845P PIGC ENSG00000237525 LOC107986178 KCNG4 MIR148A TRERF1 APLP1
TMEM181 RNU6-1 ENSG00000269533 MTRF1 PGLS-DT NOVA1-DT RPL3L RCBTB2 SGO1 REV3L ENSG00000203761 COX7C AC013472.3 MINDY1 MCM6 DDX17 PPP2R5A PADI4 ENSG00000258957 UBP1 AGAP1-IT1 B3GAT1 CMPK2 CGB2 FMNL1
COXFA4P4 GTF2F1 ZNF766 TNFRSF19 RBBP8 ANKHD1-EIF4EBP3 DDIAS ZNF605 AQP2 BRCA1 ENSG00000261303 CCDC17 ZNF287 AC112484.1 UQCC1 PLA2G4E-AS1 NRL LOC105375903 ENSG00000236354 SH3D19 ZNF446 ICAM4 COL25A1 LOC124907890 KMT5B
DDB1 MKRN2 USP50 WASHC3 LINC00937 SOD2 AC026358.1 CDCA8 RGS19 KCNIP3 SP140L ENSG00000229782 SRR WRAP53 LRGUK MRPS31P1 ENSG00000258376 HEATR5B ENSG00000246889 ENSG00000258815 ENSG00000249345 ENSG00000255471 RNA5SP283 NDUFV1-DT SUMF2
MACROD1 AL033539.1 LARP4B-DT KRI1 PGM5P3-AS1 CD69 BABAM2 CCL24 ENSG00000279370 RNY1P4 MRPS34 NREP NOL7 GSK3B GUCD1 HIBCH PHF20 ZNF391 PCSK1N ENSG00000267426 DDX59-AS1 PHLDB1 FOXN2 TAMM41 KRT72
SNORA74B ITGA2-AS1 SLC11A2 AC243829.1 AC090502.2 NPPB FSIP2 CDC34 STX1A SCIN PGA3 GABRG3-AS1 ZNF44 LAIR1 NSA2 ENSG00000263311 ENSG00000214702 LINC01844 KLHDC2 CHAF1A ENSG00000267002 AP005137.2 CHL1 MYO18B ENSG00000233529
RORA COA4 ENSG00000226233 SELENOI RIOK3 AFF1 PORCN POGK RNU6-991P CD3E IGFLR1 ENSG00000259334 ENSG00000279666 EPM2A-DT COX18 MTCYBP24 ASB13 LOC105369329 ENSG00000225082 ENSG00000216331 QKI RBL2 ZFAS1 AC098657.2 TMEM44
SCN4B FOXRED2 CSK ACOT9 TMEM17 SEPTIN12 FGF5 APEX1 ADGRG1 AC064852.1 TMEM145 MORF4L1 CARHSP1-DT SCARNA17 DCDC1 SNX9 ENSG00000255679 Z98884.1 SBK2 LINC00658 LOC101927344 PELI1 ADAM10 NMRAL1 TSEN15
ENSG00000267751 LIPM ENSG00000182057 SLC9A8 ACAD9 MFAP1 YRDC LOC105371856 GRN TMCC1-DT LYPD4 VPS18 ENSG00000230834 TEFM RNA5SP206 PIGO LCLAT1 SEMA5B DECR1 AL592431.1 MCM2 PEX11B DGUOK APOO LOC105369728
AL121992.3 MYBPHL IL9R MEX3C NQO2 CYP4V2 EBPL ENSG00000265313 CAPN10 RPUSD4 TSC1 MIR4455 LOC124903852 NUDT8 FLVCR1 NSMCE1-DT SKIL MIR1244-3 LGI2 UQCC4 HINT1 OPRL1 RNU6-433P SEMA4C OR8U1
RAC3 TC2N AC055811.3 LAP3 AC099508.2 FBF1 LINC02851 RFT1 ENSG00000251348 LINC02443 AL512604.3 PDP2 MOCS1 ENSG00000233170 MMP11 CCDC12 RN7SKP248 MIR760 DNAJB2 NIBAN1 DVL3 AC037459.3 ZMPSTE24 ENSG00000260404 DUSP26
NBPF11 LINC02432 LYPD5 GPS2P2 GSDMC ERLN ENSG00000280304 ENSG00000259545 STAT2 SNRNP200 SP100 FASTKD1 B3GALNT2 ENSG00000257847 SCAMP1-AS1 RPL5P34 ENSG00000225122 SYMPK CCDC124 CELA2A IL17D ENSG00000272967 ZNF100 KATNB1 KLK7
S100A4 ATP2B4 ELP4 LINC01910 AC108488.1 RNU4-71P DPY19L2P1 ENSG00000269388 EDRF1-DT MIR210HG MAP7D1 TMTC3 GCH1 MCM3AP-AS1 STEEP1 LILRA1 PXT1 ENSG00000253963 NUTM2B-AS1 CHRNE RPL7AP47 NCKAP1L PDCD10 PLAAT1 ZSWIM8
CSTPP1 RNA5SP103 RBM25 FLT3LG CCDC28A-AS1 ARPP21 RAI14 LMO7-AS1 ZHX2 RASGRP4 FBXW5 MIR1976 ENSG00000235586 ENSG00000229944 AC104984.1 RDM1 GOLGA2 LINC00910 COMTD1 ENSG00000283263 ZNF268 MIR3939 TMEM101 CRADD-AS1 LOC101929698
CLDN2 PECR RNU7-42P APOD RHOQ TSC22D3 CDYL LLGL1 TLCD4 ZNF793-AS1 MYEOV ID2 TMEM156 ENSG00000260519 RFX2-AS1 ENSG00000283143 CKLF MFSD1 EMD AAAS L2HGDH APP PTHLH SEMA6C CHD8
CORO7-PAM16 ENSG00000228839 DNAJC5 ST6GALNAC3 PCGF5 ENSG00000259899 OTUD4 GNG12-AS1 CCDC87 PDK2 CEBPZOS PLAAT2 MARK2 ENSG00000279005 DCANP1 ZNF212 PIP5K1B RPGRIP1L CDC25A AC068418.1 ENSG00000241114 ENSG00000227541 TRPM7 AL450344.1 IPMK
F3 MTSS1 WDR48 MMP25 MIR4757 NEFL MIRLET7A1 TBC1D23 R3HCC1 LGI4 NCF4 PLXDC2 ENSG00000228700 SPATS2L ENSG00000283563 ACSM4 IGSF3 ENSG00000166848 SERPINI2 RN7SKP226 C1GALT1C1 HJV ENSG00000273628 SGSM2 PGR
LINC01315 CRTC3-AS1 RASA4B GRIK4 RNU6-880P MIB1 ENSG00000257488 LOC124901405 DKFZP434A062 GSTK1 DPY30 ANXA13 SDF2L1 SATB2-AS1 GRHL2-DT RUNDC3A CRADD ENSG00000270347 ENSG00000283618 TAPT1 SCAP EPOR GRID2IP GORAB ZNF221
NPTN-IT1 ZNF818P ENSG00000269110 ENSG00000271099 DMRT1 LINC02433 HLA-A FAH AL031429.2 NHERF1 KIAA1671 SLC67A1 SGIP1 ZBTB12 CIMIP4 FUNDC1 PRH1-PRR4 ATP6V0D2 FBXO27 TIMM17B LINC00667 INTS12 LMO3 LCMT1 CSF1R
BRPF3 SNHG1 DYNLRB1 PRKAR2A-AS1 AC087362.1 TOR1AIP2 ATP23 THEMIS2 ENSG00000264714 AC007347.1 TMEM186 BGLT3 CD200R1 RLN3 PTGES AC016773.1 ENSG00000227417 BIVM MCM8-AS1 OSGIN1 UCHL1 VAPB ENSG00000248209 ELF1 PTTG1IP
ENSG00000240919 RNASEK IGFBP4 LOC124902769 AC125494.1 RNA5SP441 AC091965.1 CCDC178 ENSG00000225728 ENSG00000267598 MOCS2-DT ENSG00000280186 CDADC1 AC079447.1 TCEANC2 UCA1 LINC01399 RAN AL162231.2 AC145285.6 ENSG00000250546 NCOA7 PPP1R26P1 ATF3 IFIT2
MLF1-DT PTTG1 SNORD25 COA3 PSD2-AS1 RIN3 COPA RN7SL346P ENSG00000270252 DMD CRTC3 GYPA IFT172 ENSG00000231547 ENSG00000228181 GLMN TMED3 ENSG00000275503 SNORD53B GJD4 CYBRD1 KPNA2 UBE2V1P4 PPL CLN6
ATP1B1 MIR3142HG MCM7 ZFP62 AC133552.5 POC1B-GALNT4 NUP88 EZR-AS1 FGFR1 THOC1 POLR2F MTRF1L PSMA6P3 SYNGR4 CTNNA2 ORMDL3 POLE3 ZNF83 IBA57 FNDC7 SLC22A4 FLOT2 HIST1H3B AC098868.1 PCDHGA9
HDLBP POLR1E MB21D2 ENSG00000277511 AL583839.1 ACOX3 ENSG00000279337 ANKRD36C TTC23 RN7SKP119 YIPF1 AC026458.2 AC010913.1 TRA2B AC105206.1 PNP XG AC005013.1 CYRIB OR10G6 ENSG00000253133 LZTS3 MGAT1 CRACR2B LINC00466
DTL PEX3 LINC01972 SSBP1 CYP3A5 ZC3H12D ENSG00000250049 MIR3936HG KIF20B ZNF33B AHSA1 BIN3 KCNH4 RNVU1-15 MYOM1 SMIM29-AS1 SNORD43 ARHGAP5 HIF1A-AS3 ENSG00000230571 GPR19 RPL35AP BOLA3 ANXA11 ZNF611
AC008115.1 ITPK1 RNU6-951P SLCO3A1 PEDS1 ARPC3 LRRC4 AC133550.3 RRAGA LINC02828 AL354919.2 ENSG00000233396 ATP5F1C CROCCP3 ENSG00000213003 MCMBP ZNF121 DNAJC3-DT MBNL3 CTTN CPSF6 ENSG00000236269 SNX1 FANCI NT5C3B
AL355994.3 DPH2 LRRC23 PPP1R3F NUDT7 F13A1 JARID2-AS1 DST GLUD2 AC004917.1 SNORD13 AL355073.1 MRPS24 DSEL ENSG00000273736 ENSG00000261420 ENSG00000263627 CLCA2 LOC100505942 LOC124900212 RANBP6 CALR AC010834.1 AGR2 PGPEP1L
AC104653.2 CLSPN LINC00240 SNORD27 TRIM2 PCDHGA1 NXN TMEM141 AP3S1 MITF BDH2 MED1 TBX6 LINC01258 RPL6P19 NUP42 DHFR USP4 AC022146.2 HNRNPA1 TMEM65 TRIM62 MSI2 IFNLR1 ENSG00000258285
AL031772.1 MXI1 SOS2 RCOR1 ENSG00000273595 ZW10 GK5 LINC00654 CRTAC1 PRKY SPOCK1 IL17RD LINC02709 SLC38A11 RPS7P9 ZNF417 NT5M REXO1 ENSG00000245910 PLK4 CMTM6 ENSG00000257155 ENSG00000226853 ENSG00000233578 STIM2-AS1
ENSG00000271938 MARCHF9 MRM1 SMIM20 CCNE2 CLNS1A UBE2F-SCLY ENSG00000279220 TAF4B KDM6A TRABD-AS1 MIR6750 BMPR2 ALAS1 CD84 ENSG00000225398 TTC9C WDR33 GMEB1 CFAP161 AC110767.1 ENSG00000254536 NDUFA12 RAB38 ZNF749
DNAJC11 A1BG-AS1 STK33 SPNS1 SLC4A1 HTR7 CD48 MTA2 ENSG00000248121 TNS1 ENSG00000271385 ENSG00000234117 KLHL20 LINC03102 ILRUN-AS1 CIBAR1-DT TMEM121 CASP1 IZUMO4 ENSG00000278480 FBRSL1 APOC1 AC010761.6 CCDC159 CHD2
CDKN2A APOBEC3G GABARAPL2 COX7A2L RRAGD AP001266.1 TTC7B NAV2 PRG2 ENSG00000279063 RANBP17 PCMTD2 DNAL4 ENSG00000188185 CARD11 ENSG00000256681 DENND5B-AS1 ENSG00000260342 EGFL7 SPACA6 CEP152 ANKRD20A5P ZNF322 MMP24 EID2B
ENSG00000217776 FNDC5 DYNLRB2 LOC124900414 ATPAF1 MRPL49 LPAR6 PWWP3A CCAR1 ATR BEX2 RMDN2 EPHA10 NAA11 RNU7-51P MAP3K5-AS1 TRAPPC13 COBLL1 SEMA3C MED8 AL031773.1 SEC61A1 ENSG00000280394 KCNK13 AC079148.1
SERHL2 ZNF235 POLG2 GIPC2 ESRP1 TMEM8B PTOV1-AS1 ENSG00000258256 EIF5A PPP1R13B-DT MLLT11 PAK4 ENSG00000219532 CEP295 PGBD4 AKAP9 AC010551.2 ZNF480 NCBP2 CTDP1-DT AL031710.2 ITPA ENSG00000261574 NCAM1 AKTIP
PRPF3 ENSG00000259687 ZNF793 H3-3A NEDD8 COA5 ANKRD13B ZFAND2A-DT RBL1 AC243585.2 ADAM9 AC243571.2 ENSG00000217495 ENSG00000233590 LINC00656 C9orf72 NDST2 KBTBD11 FYRD1 LAYN RPS27AP19 GYG2 TMEM256 CFAP97 ENSG00000233264
ZNF564 ENSG00000274944 MYO9A ENSG00000256632 WRN ZNF473-AS1 FAM32A LINC02259 PIGBOS1 BAZ1A-AS1 ABCC3 DPYSL2 ENSG00000233661 MST1 PGF DUX4L18 ITGB4 KATNA1 ZMAT4 TINF2 KNCN FAM168A FOXRED1 SMIM28 MAG
ENSG00000255432 ENSG00000221031 TNRC6C LINC02613 BTG2-DT DSN1 RN7SL97P ARHGAP19-SLIT1 GUSBP1 IGHV6-1 SRPK2 ENSG00000236248 NAXD ENSG00000257327 RBPMS2 ZNF341 TEX15 BEND6 AC000035.1 ZNF467 FAM157A KDM3A POPDC1-AS1 ZNF530 RN7SKP258
NBAS HES1 NT5DC4 GRM4 ENSG00000207922 ZNF222 ENSG00000229582 ENSG00000250966 ENSG00000254233 NDUFAF7 ENSG00000236514 HOGA1 EWSR1 ARL6IP5 ENSG00000274845 ARL2-SNX15 PTGR1 MAPK11 MAP3K8 CD101-AS1 RSPO2 AC009720.1 B4GALT1 ZNF486 TMEM167B-DT
SLC38A9 SAMD9L CLN8 PVRIG AL096677.2 RNU7-200P USP31 KLHL38 JMJD6 STEAP3 KCND1 SPOUT1 PELO TEX9 AKAP5 NDUFAF6 PFN4 AP001160.3 ENSG00000164053 LINC02756 ENSG00000264341 YTHDF3 PALB2 PACSIN1 METAP1D
SGPP1 KLHL4 P3H2 TVP23B COPS7B CASP5 KANK1 MAP3K2 AC013394.1 FAABTP ENSG00000256164 NORAD MED21 LINC01990 ADORA1 SYNGR2 NUTM2A-AS1 LOC124903418 TRUB2 ZNF71 CDHR1 ENSG00000238045 RNU6ATAC2P CREB3 HM13-AS1
ERBIN SH2D3C RNF32-DT ERO1B RPS15AP6 MSANTD2-AS1 RNY4P13 ATP1A4 MIR5787 MAS1 RSPH14 ENSG00000255145 RGS12 XPOT UBE3C AC087190.2 RRS1 PIP4K2A IFITM10 MTAP LOC93429 AC023302.1 ODF1 FUT1 GPAM
LINC01629 FLRT2 MYCN ENSG00000242206 NME5 DYRK1B ENSG00000234663 ENSG00000251273 RNU6-1137P CNKSR2 TESK1 PRDM1 RNF38 LOC105369306 GPR55 TRIM24 TJAP1 ENSG00000231920 TMX2-CTNND1 TBC1D19 GATD1 VPS54 MIR320C1 GET4 POU6F2
AC007938.3 LINC00662 ETFA ENSG00000268564 AC011939.3 FGFR3P2 STK3 SHCBP1 ATP1A1-AS1 PIK3C3 RNF43 LAMA2 POM121 SRSF2 CNTNAP5 AC010327.5 TMX3 PRPF39 RIBC1 CERS2 LYST EXD1 ENSG00000279489 HRH4 ESPL1
LINC00682 MIR151A PTP4A2 ENSG00000280828 IL34 PMPCA PNPLA4 ENSG00000251458 SAYSD1 FLI1 ENSG00000255663 ENSG00000186301 DMWD MTURN VWA3B AL137856.1 SMPD2 ST20-MTHFS AC100801.1 AL139407.1 SMARCA5 ENSG00000173867 KDSR SEMA4A SLC9D1
UTP3 UQCRC1 ENSG00000224277 THTPA SWT1 VPS35 CYP1A1 ELMO2 PSAT1 NOTUM ZNF554 TNFRSF11A RERGL BCCIP ELAVL1 ENSG00000269811 ABRACL PCNX4 PANO1 RB1-DT SNORD52 HSP90AB1 LRP11-AS1 TASOR OST4
APBA3 PABIR2 PATL1 THYN1 ENSG00000231715 LINC02560 AKAP1 LINC01128 TMCO6 DYNC1H1 GPRC5B AC106028.5 CCDC167 PGAP1 EVPL ZCCHC8 ENSG00000260837 SLC2A12 DCAF8 SRP54 ENSG00000244668 CCZ1 MIR101-2 BBC3 BPNT2
ZFP30 TMEM51 TOMM22P4 MIR153-1 AP4M1 AL365436.2 AOX2P SPPL2B ENSG00000273189 LOC729707 MTERF2 KANSL1 PTPN6 PPAN-P2RY11 OBSCN-AS1 ENSG00000266304 ERCC6L2-AS1 DUOX1 ZNF628 AC233728.1 CFAP69 FXR1 ETV5 LINC02864 PIK3R1
RN7SL509P HIPK2 BRWD1 ZNF321P USP7 POLB ZNF785 AL138831.2 ERG28 CHORDC1 MCOLN1 SH3BGR MIR4692 KDM4A LCA5L CCDC169-SOHLH2 ATP6V0A1 ENSG00000211808 POLE ENSG00000279708 AC010401.1 TMEM131L NDUFS1 ENSG00000200649 ENSG00000280046
PCDHGA3 ENSG00000233528 CENPUP2 PTBP3 GUCA1A AC099508.1 CDK4P1 TMA16 NUBP2 AC002064.1 NHLRC4 TBCK RPL7AP74 SLC35A5 TMEM179B AL118508.2 ENSG00000259467 LOC124901508 CAPN15 MCEE ENSG00000249673 HDAC5 CALCOCO2 TOMM5 KIAA1191
RNASE11 CDC25B HRAS ENSG00000280432 ENSG00000283623 LIFR ENSG00000242326 SEC24A LINC02815 TMEM109 AL137009.1 ENSG00000260156 PTPRVP PEX16 PIAS2 ENSG00000228236 CDIP1 FOSL1 ENSG00000273851 ACSL4 MYL6B-AS1 DPP3 TMEM170B AC004231.3 ENSG00000270607
BTN2A3P MRPL34 MYBL2 LOC124904695 CD300LG AC100861.2 HMGCR CBR1 AC010894.3 WDR87 GCLC RN7SL794P MAP2 RB1CC1 CLPX DLG3 ENSG00000249368 ARIH2 TTC12 IMMT RNU5B-4P AKR7A2 CNTNAP2 ADPRH ARHGAP31-AS1
ENSG00000262990 AC092071.1 PRKAR1B CCDC25 RALGPS2 ZYG11A MIR548E ENSG00000272896 FAM81B NOC3L ZEB1-AS1 SHKBP1 SERPINE2 COX14 KLF9 ENSG00000225864 EIF2S2 CTSV RBM41 ENSG00000228600 ENSG00000225797 KCNT1 CREBBP CXCL3 XXYLT1
